Organism: Caenorhabditis elegans
Source: WormEnrichr library GO Cellular Component AutoRIF
Set type: genes linked to the term through PubMed papers that mention both

Genes (25):
aip-1, alp-1, atn-1, cyk-1, dim-1, frg-1, igdb-2, kin-32, lim-8, mup-2, pat-10, pat-3, pat-4, pat-6, pfn-3, pkn-1, scpl-1, unc-112, unc-15, unc-22, unc-54, unc-95, unc-97, unc-98, zyx-1

Set: striated muscle thin filament (GO:0005865)
